posterior neural plate
Danio rerio, FishEnrichr library Phenotype GeneRIF

Set type: genes linked to the term through PubMed papers that mention both

Genes (20):
- dld (deltaD)
- tcf7l1b (transcription factor 7 like 1b)
- lgr4 (leucine rich repeat containing G protein-coupled receptor 4)
- vsx1 (visual system homeobox 1 homolog, chx10-like)
- wnt9a (wingless-type MMTV integration site family, member 9A)
- znfl1 (zinc finger-like gene 1)
- pou5f3 (POU domain, class 5, transcription factor 3)
- bptf (bromodomain PHD finger transcription factor)
- tcf7l1a (transcription factor 7 like 1a)
- dla (deltaA)
- mmp15b (matrix metallopeptidase 15b)
- lhx9 (LIM homeobox 9)
- mmp15a (matrix metallopeptidase 15a)
- cdx4 (caudal type homeobox 4)
- lgr6 (leucine rich repeat containing G protein-coupled receptor 6)
- smad2 (SMAD family member 2)
- hoxb1b (homeobox B1b)
- tgfb2 (transforming growth factor, beta 2)
- pax3a (paired box 3a)
- lhx2b (LIM homeobox 2b)
